Set: cdh23
Species: Homo sapiens
Database: Harmonizome dataset GeneRIF Biological Term Annotations
Description: cadherin-related 23. This gene is a member of the cadherin superfamily, whose genes encode calcium dependent cell-cell adhesion glycoproteins. The encoded protein is thought to be involved in stereocilia organization and hair bundle formation. The gene is located in a region containing the human deafness loci DFNB12 and USH1D. Usher syndrome 1D and nonsyndromic autosomal recessive deafness DFNB12 are caused by allelic mutations of this cadherin-like gene. Upregulation of this gene may also be associated with breast cancer. Alternative splice variants encoding different isoforms have been described. [provided by RefSeq, May 2013] (NCBI Entrez Gene Database, 64072)
Set type: biological term
Association: gene-biological term associations from literature-supported statements describing functions of genes
Measurement: association by literature curation

Genes (4):
GJD2, CDH23, MYO7A, PCDH15
